# Charcot-Marie-Tooth disease type 4D

Organism: Danio rerio
Source: Alliance of Genome Resources disease annotations
Evidence codes: IEA electronic annotation

A Charcot-Marie-Tooth disease type 4 that has material basis in homozygous mutation in the N-myc downstream-regulated gene-1 (NDRG1) on chromosome 8q24.

Associated genes (2):
- ndrg1a (N-myc downstream regulated 1a): implicated via orthology, IEA based on NDRG1 (Hsa), Ndrg1 (Mmu)
- ndrg1b (N-myc downstream regulated 1b): implicated via orthology, IEA based on NDRG1 (Hsa), Ndrg1 (Mmu)

Identifier: DOID:0110186
Synonyms: Charcot-Marie-Tooth disease, demyelinating, autosomal recessive, type 4D; Charcot-Marie-Tooth disease, demyelinating, type 4D; Charcot-Marie-Tooth neuropathy, type 4D; CMT4D; hereditary motor and sensory neuropathy, LOM type; HMSN4D
Parent terms: is a Charcot-Marie-Tooth disease type 4; is a autosomal recessive disease; is a Refsum disease
